GO term: amylo-alpha-1,6-glucosidase activity
Species: Xenopus tropicalis
Database: Gene Ontology annotations
Description: Catalysis of the hydrolysis of (1->6)-alpha-D-glucosidic branch linkages in glycogen phosphorylase limit dextrin. Limit dextrin is the highly branched core that remains after exhaustive treatment of glycogen with glycogen phosphorylase. It is formed because these enzymes cannot hydrolyze the (1->6) glycosidic linkages present.
Identifier: GO:0004135
Synonyms: amylo-1,6-glucosidase activity
Parent terms: is a alpha-glucosidase activity
Aspect: molecular function
Evidence codes: IBA biological aspect of ancestor; IEA electronic annotation

Genes annotated directly (1):
- agl (amylo-alpha-1,6-glucosidase and 4-alpha-glucanotransferase): enables, IEA; IBA
